PMC9773133-DataSheet 1.pdf-0-ETV6 ETV6
Homo sapiens, Enrichr library Rummagene transcription factors

Study: PMC9773133
Set type: gene sets mined from supplementary tables of open-access papers
Resource: https://rummagene.com/

Genes (11):
SMC1A, GATA2, TET2, STAG2, GNAS, EZH2, GATA1, FLT3, STAG1, SRSF2, SMC3
